Organism: Sus scrofa
Source: Gene Ontology annotations
Aspect: cellular component
Evidence codes: IEA electronic annotation

Genes annotated directly (1):
- TMEM240 (transmembrane protein 240): located in, IEA

GO term: TMEM240-body
A multilamellar subcellular structure formed in the cytoplasm of developing neuron, composed of Tmem240 and Emd proteins.
Identifier: GO:0160045
Synonyms: T240-body
Parent terms: is a intracellular membrane-bounded organelle
